IRAK4 (interleukin 1 receptor associated kinase 4)
Homo sapiens, KEA3, GTEx.coexp library

Content: genes co-expressed with the kinase across GTEx samples

Co-expressed genes (300):
ACAP1, ADAM8, ADGRE2, ADPGK, AGTRAP, ALOX5, ALPK1, AP5B1, APBB1IP, APOBEC3A, APOBR, AQP9, ARHGAP25, ARHGAP30, ARHGAP45, ARHGAP9, ARHGDIB, ARL11, ARPC1B, ARPC3, ARPC4, ARPC5, ATF6, ATG16L2, ATP11B,
BAZ1A, BIN2, C14orf93, C16orf54, C19orf38, C1orf162, C5AR2, CAP1, CAPZA1, CARD6, CARD8-AS1, CASP1, CASP10, CASP2, CASP4, CASP8, CCR2, CD1D, CD300LF, CD33, CD53, CDC42SE1, CEACAM4, CHFR, CIDEB,
CKLF, CLEC4A, CLEC4E, CLEC7A, CLIC1, CMTM6, CMTM7, CNN2, CNPY3, COP1, CORO1A, COTL1, CPPED1, CR1, CRLF3, CSF2RA, CSF2RB, CSF3R, CTBS, CXorf38, CYBA, CYBC1, CYTH4, DBNL, DCLRE1C,
DDX60L, DEF6, DOK1, DOK3, DPEP2, EDEM2, ELF4, EMB, ERICH1, EVI2B, FAM157A, FCER1G, FCGR2A, FERMT3, FES, FGD3, FGR, FKBP15, FPR1, FPR2, FRAT2, FYB1, GAPT, GCA, GDAP2,
GIMAP2, GMFG, GMIP, GPR132, GPR141, GPR65, GPSM3, GRK6, H3-3A, HAUS4, HCG27, HCK, HCLS1, HLA-C, HPSE, ICAM3, IFNAR2, IGFLR1, IGSF6, IKZF1, IL10RB, IL17RA, IL18R1, IL18RAP, IMPDH1,
IRAK3, IRF2, ITGAM, ITGAX, ITGB2, JAK3, JAML, KCNE3, LAPTM5, LAT2, LCP1, LILRA1, LILRA2, LILRA6, LILRB2, LILRB3, LINC00528, LINC01410, LINC02285, LINC02908, LITAF, LPAR2, LRP10, LRRC25, LRRC57,
LY96, LYN, MAN2B1, MAPK14, MCTP2, MEFV, MILR1, MKNK1, MKNK1-AS1, MLKL, MOB3A, MPPE1, MSL3, MSRB1, MX2, MXD3, MYD88, MYO1F, NADK, NAIP, NBEAL2, NCF2, NCF4, NDST2, NFAM1,
NLRC4, NLRC5, NLRP12, NMI, NSUN3, NUMB, OSCAR, OSTF1, P2RY13, PARP8, PARVG, PEAK3, PELATON, PGS1, PIGB, PIK3CD, PIK3CG, PIK3R5, PLBD1, PPCDC, PPM1M, PRELID1, PRKCD, PRR13, PSD4,
PSMB8-AS1, PSTPIP1, PSTPIP2, PTAFR, PTPN6, PTPRC, PYCARD, PYGL, RAB27A, RAB3D, RAB8A, RAC2, RASGRP4, RGS18, RGS19, RHBDF2, RHOG, RIN3, RINL, RIPK3, RIPOR2, RIT1, RNASE6, RNASEL, RNASET2,
RNF135, RNF149, RP2, RPS6KA1, S100Z, S1PR4, SAMSN1, SASH3, SECTM1, SELPLG, SHKBP1, SIGLEC10, SIGLEC14, SIGLEC7, SIGLEC9, SIRPB1, SIRPB2, SLA, SLC12A9, SLC9A8, SMAP2, SNX20, SOWAHD, SP110, SPI1,
ST20, ST8SIA4, STK17B, STX3, STXBP2, SWSAP1, SYK, TALDO1, TASL, TBC1D10C, TBXAS1, TCIRG1, TEPSIN, THEMIS2, TIPE2, TKT, TLR1, TLR2, TLR5, TLR6, TLR8, TNFRSF10C, TNFSF13B, TNFSF8, TPK1,
TRABD, TRADD, TRAF3IP3, TREML2, TRIM21, TRIM25, TRMO, TSEN34, TYK2, TYROBP, UNC13D, UNC93B1, USP15, VASP, VAV1, VIM-AS1, VSIR, WAS, XPO6, ZDHHC12, ZDHHC18, ZNF101, ZNF230, ZNF467, ZNF701
